FOSL2 (FOS like 2, AP-1 transcription factor subunit)
Homo sapiens, ChEA3 tissue library, cervix

Content: genes co-expressed with the factor in samples of this tissue

Co-expressed genes (300):
COL18A1, KDM4B, EBF4, PLXNB3, TRIM8, KDM6B, SBNO2, CDKN1A, TNRC18, PPEF2, SPSB1, ARHGAP23, CALB2, CASZ1, RELB, SOD3, ABR, GNA11, PHF1, CLDN4, MIDN, CEBPD, IGHV3-21, XAGE1A, JUND,
LRP10, ADAMTS2, PML, FBRS, SLC17A9, NOTCH3, ZMIZ1, CRISPLD2, PTP4A3, TOLLIP, ZAP70, LRP1, NRSN1, LLNLF-176F2.1, PPP1R12C, IGFBP5, IGLV1-40, DTX2P1, AL513122.2, CD5, ARHGAP1, TRAJ29, EPHB3, IGHV3-23, TAMALIN,
PKD1P5, ESAM, RP11-1094M14.8, UBA7, SKI, STK40, TIFAB, MAP3K6, GRAP2, TRBJ1-6, DTX2, TNS1, TNXB, RP11-120K18.3, C2CD4B, IGHV3-72, IGHV2-5, ZFAND3, ZDHHC1, LIMD2, CIC, SHC2, CTSD, IGHV3-74, IGHA2,
LRCH4, PLEKHM2, IGHV4-59, PTGDS, H3C11, PHC2, IGLV2-23, NIBAN2, IGLV3-19, ELL, IGHV3-33, IGHV4-55, H6PD, IGLV7-43, IGLC2, LLNLF-173C4.2, PLLP, IGHV3-49, TYMP, ITPKB, VWA1, STAB1, C1QC, CDC42EP4, ADAMTS4,
NFATC1, LMNA, IGHV3-15, GPR174, SCARF2, RP11-514P8.6, IGHV1-58, MEF2D, IGLV1-36, ARHGEF10L, IGLV1-44, PIP5K1C, ARHGEF1, NOTCH1, IGHV3-73, TRBJ1-5, H4C13, IGHV4-39, IGLV5-45, TGM2, PLEKHG7, HLA-E, PLEKHG5, MEX3D, HIC1,
FGFR1, IGHV4-34, SECTM1, IGHV3-30, IGHG1, SCN5A, PPP1R18, IGHV3-13, IGLV2-14, RAPGEF1, DGKZ, COL13A1, IGHV3-63, IGHV1-69-2, COL1A1, IGHV3-6, MYO9B, H4C6, OR2I1, TRBV5-1, HAPLN3, HBA2, IGHJ3P, IGLV3-21, SIGLEC1,
VCAM1, NBL1, IGHV3-7, ARID1A, IGLV3-10, IGLV1-47, MICALL2, CORO1B, TLX2, ARHGAP45, CSF3, MED16, GIMAP1-GIMAP5, AGPAT3, GAK, IQCF2, CTDSP2, LTBP4, PHRF1, IGLV8-61, CD3E, EEIG1, RHBDF1, ADAM8, IGHV3-48,
DUOXA1, RNPEPL1, IGKV2-28, SEPTIN9, CREBBP, TRPV4, AC233755.2, HCG4P11, RP11-294C11.2, CPNE5, MXRA5, BRPF3, IGHV4-28, FCGBP, AMN, TCF3P1, GPR15, FZR1, MAML1, LGALS7, ECM1, SAMD4B, DMRT2, APOE, CEP170B,
FOXO3, SPOCK2, GPSM3, TGFB1, TRBJ2-7, ZBTB7C, FAM53B, PACS2, KLHL21, ZNF513, RP11-231N9.1, IGKV2-24, RAI1, GPSM1, HELZ2, NLRC5, IGLV4-69, HSPG2, VGLL4, GNAI2, MAPKAPK2, PTX3, VANGL2, CEBPB, ZBTB7B,
TRBV20-1, CYP7B1, TRBJ1-4, IGHV1-18, IGLV6-57, DVL3, LCN6, TNFRSF4, TRANK1, MFHAS1, CERS3, SOX21, C11orf96, DGKQ, UBXN6, ARHGAP4, QSOX1, SIPA1, H4C11, TP73, IGLV2-11, NCOR2, NFATC2, IGKV1-39, IGHV6-1,
IGLJ3, IGHV1-3, ADRA2C, PLEKHM1, ITPKC, MGAT1, IGKV3-20, TNFRSF18, R3HDM4, TMC8, PTK7, PRRC2A, RP11-731D1.3, TNK2, IGHA1, PRKD2, DUOX1, IGLV3-25, KLF4, TTYH3, IGHV1-14, CORO7, UPF1, GNB2, CAPN11,
ENPP7P12, CD7, TSPAN9, ZBTB4, HAS1, HBA1, IGHM, SIT1, ABCA13, TRBV19, IGHV3-43, ARHGAP27, CRYBG2, PPP1R16B, KRT15, ZNF516, IGHV3-62, PLXNB1, AC233755.1, DAPK3, CX3CL1, AP2A1, TNFSF12, KEAP1, IGHV3-11
